Gene set: PMC7176434-aax9856 Table S9.xlsx-down - CT00B-S100A8
Species: Homo sapiens
Database: Enrichr library Rummagene signatures
Study: PMC7176434
Set type: gene sets mined from supplementary tables of open-access papers
Resource: https://rummagene.com/

Labelled down (708):
A1BG, AAK1, ABHD17A, ACOT11, ACTB, ACTG1, ADAM15, ADAM8, ADAM9, ADI1, ADM, ADRM1, AFF4, ALDOA, ALKBH7, AMPD2, ANKS1B, ANPEP, ANXA11, ANXA6, AOAH, AP2A1, AP2M1, AP2S1, APCDD1,
ARF6, ARHGAP26, ARHGAP4, ARHGAP44, ARHGDIA, ARHGDIB, ARHGEF1, ARID3B, ARL6IP4, ARPC1B, ARPC4, ARPC5L, ARRB2, ARRDC4, ASGR2, ATAD3A, ATAD3B, ATAD3C, ATF4, ATF7IP2, ATP5F1D, ATP5MC2, ATP5ME, ATP5MF, ATP5MG,
ATP5MGL, ATP5MJ, ATP6V0B, ATP6V1F, ATXN7L3, AURKAIP1, B3GNT6, B4GALT1, B4GALT7, BAP1, BBLN, BCAP31, BCL3, BHLHE40, BIN2, BLVRB, BPI, BRDT, BRF1, BRI3, BRK1, BRPF1, BTBD8, BTF3, BTG2,
CALM3, CAPG, CAPN1, CARD14, CARD19, CBX4, CBX6, CC2D2A, CCDC59, CCNL1, CCNL2, CD14, CD33, CD37, CD68, CD82, CD99, CDA, CDC34, CDC42EP1, CDCA4, CDKN2D, CEBPB, CFAP300, CFAP45,
CFL1, CFP, CHCHD2, CHCHD2P9, CHGB, CHP1, CHST13, CIB1, CKAP4, CLP1, CLPB, CMTM2, CMTM3, CNN2, CNPY3, COMMD7, COMMD9, CORO1A, CORO7, COTL1, COX4I1, CPSF6, CREG1, CRTAP, CRTC2,
CSF3R, CST3, CSTA, CTNNB1, CTSD, CTSH, CTSS, CUTA, CXXC5, CYB5R1, CYBA, CYP27A1, DCP1A, DCP2, DCTN2, DDIT3, DDIT4, DDX21, DDX39A, DDX6, DEF6, DGKI, DNAJC25, DNAJC25-GNG10, DNAJC4,
DNM1, DSC2, DUOX1, DUS1L, DYNC2LI1, EAF1, EEF1A1, EEF1A1P5, EEF2, EFHD2, EHBP1L1, EIF1, EIF3F, EIF3H, EIF3K, EIF3L, EIF4A1, EIF4G2, EIF4H, EIF5A, EIF5AL1, ELMOD1, ELOB, ELOVL6, EMB,
EMP3, ENAH, ENO1, ERBB3, ERCC2, ERGIC3, ETF1, ETHE1, EVA1B, F13A1, F8A1, F8A2, F8A3, FAAP20, FABP5, FABP5P3, FAM117A, FAM180A, FASTKD5, FAU, FCGRT, FCN1, FCN2, FERMT3, FKBP14,
FKBP1A, FKBP1C, FKBP8, FLNA, FLOT1, FLOT2, FMNL1, FMO5, FOSL1, FOSL2, FSCN1, FTL, FXYD5, G0S2, GAA, GABARAPL2, GADD45B, GADD45GIP1, GALNT15, GAPDH, GARIN2, GGA1, GLIPR1L2, GLIPR2, GLTP,
GNA15, GNAS, GNB2, GNB5, GPLD1, GPR27, GPR35, GPS1, GPSM3, GPX1, GPX4, GRINA, GRN, GRPEL1, GSK3A, GSN, GSTO1, GSTP1, H1-10, H2AJ, H3-3A, H3-5, HAP1, HBEGF, HCST,
HDGF, HES2, HHEX, HIF1A, HMGA1, HNRNPA1, HNRNPA1L2, HNRNPA1L3, HNRNPH1, HNRNPM, HOMER2, HOMER3, HOPX, HSF2, HTRA1, HYCC2, ICAM1, ICOSLG, ID1, ID2, IDH3G, IER3, IER5, IER5L, IFT20,
IMPDH1, INF2, ING1, INTS11, IRF2BP2, IRF2BPL, ITGAE, ITGB2, JAK3, JMJD6, JOSD2, JTB, JUNB, JUND, KBTBD2, KCNA7, KCNJ3, KCNK7, KDELR1, KLF10, KLF11, KLF16, KLHL24, LAMTOR1, LAPTM5,
LCN15, LCTL, LDHA, LDLR, LGALS1, LGALS2, LGALS3, LGALS8, LITAF, LPAR3, LRP1, LRRC59, LRRC75B, LSM2, LSM4, LSP1, LYZ, MAF1, MAGIX, MAP2K2, MAP2K3, MAP7D1, MAPK3, MAPKAPK2, MAST1,
MAZ, MBD3, MBOAT7, MCAM, MCRIP2, ME1, MEF2D, MEI1, METTL9, MGAT4A, MGST1, MICAL2, MICOS10, MIDN, MILR1, MKNK2, MLXIPL, MSL2, MSN, MT-CO1, MT-CO2, MT-CO3, MT1X, MT2A, MTCH1,
MYL9, MYLK, MYLK3, MYO1G, MYO3B, MYOZ3, MYPN, NAA10, NAA16, NAA38, NAB2, NACA, NARF, NBEAL1, NBEAL2, NCALD, NCBP2AS2, NDUFA1, NDUFA11, NDUFA13, NDUFB1, NDUFB10, NDUFB11, NDUFB7, NDUFC2,
NDUFC2-KCTD14, NDUFS5, NECTIN2, NEK6, NET1, NFIL3, NFKBIE, NHERF1, NINJ1, NOP53, NPFFR1, NR1D1, NR1D2, NR1I3, NRG1, NRGN, NUAK2, NUCB2, NXT1, OAZ1, ONECUT3, OSER1, P4HB, PABPC1, PABPC3,
PABPN1, PADI4, PCBP2, PDE4D, PDLIM7, PDP2, PDXK, PEA15, PEDS1, PEDS1-UBE2V1, PER1, PET100, PEX11G, PFKFB3, PFN1, PGD, PGPEP1, PHAF1, PHC2, PI4K2A, PIK3CG, PIM1, PIM3, PKM, PKN1,
PLD3, PLEKHB2, PLEKHM2, PLIN3, PLP2, PMM1, PNKD, PNPLA2, POLE3, POLR2E, POLR2I, POU6F1, PPIF, PPP1CA, PPP1R18, PRKCSH, PROK2, PRR7, PRRC2A, PRSS27, PSAP, PSMA2, PSMB3, PSMD3, PTMA,
PTOV1, PTP4A1, PTP4A2, PTPN7, PXN, PYCARD, PYGL, QPCT, QSOX1, R3HDM4, RAB11B, RAB1A, RAB34, RAB3A, RAB5C, RAB5IF, RABAC1, RACK1, RALY, RANGRF, RASGRP4, RBBP6, RELB, RELT, RETN,
RHOA, RHOG, RHOU, RIOK3, RIT1, RNF19B, RNPEPL1, ROGDI, RPL11, RPL13, RPL13A, RPL15, RPL18, RPL19, RPL22, RPL23, RPL23A, RPL24, RPL26, RPL26L1, RPL27A, RPL28, RPL29, RPL3, RPL31,
RPL32, RPL34, RPL35A, RPL36A, RPL36AL, RPL37, RPL37A, RPL37AP8, RPL38, RPL39, RPL4, RPL5, RPL6, RPL7, RPL7A, RPL8, RPL9, RPLP0, RPLP0P6, RPLP1, RPLP2, RPS10, RPS11, RPS12, RPS13,
RPS14, RPS15, RPS15A, RPS16, RPS17, RPS18, RPS2, RPS20, RPS21, RPS23, RPS24, RPS27, RPS27A, RPS28, RPS29, RPS3, RPS3A, RPS4X, RPS6, RPS6KA4, RPS6KB2, RPS8, RPS9, RPSA, RPSA2,
RSL24D1, RUNX3, S100A10, S100A4, S100A5, S100A6, S100A9, SAMD1, SAT2, SBNO2, SCAMP4, SCAND1, SCIN, SELENOH, SELENOW, SEPTIN9, SERF2, SERPINA1, SERPINB10, SERTAD2, SF1, SF3A2, SF3B5, SGSM3, SH3BGRL3,
SH3BP1, SHKBP1, SIGLEC6, SIVA1, SLC12A9, SLC2A14, SLC2A3, SLC30A1, SLC35E1, SMAD7, SMARCB1, SMARCD3, SNRPA, SNRPD2, SNX17, SOCS3, SOCS6, SOX15, SPACDR, SPATA33, SPG21, SPI1, SPNS1, SPNS3, SRF,
SRRM3, SSR2, STARD10, STK11, STK32C, STRAP, STUB1, STX8, STXBP2, SUMF1, SUPT5H, SV2A, SYNGR1, TACC1, TAGLN2, TALDO1, TAPBP, TESC, TESK2, TFE3, TFRC, TGFB1, TGFBI, TGFBR3, THEM4,
THSD4, TICAM1, TKT, TLE3, TLE5, TMA7, TMA7B, TMEM11, TMEM167B, TMEM238, TMEM256, TMEM63B, TMPRSS2, TMSB10, TNIP1, TNNI1, TNS2, TOM1, TOMM7, TP53I11, TPD52L2, TPGS1, TPM3, TPT1, TPT1P8,
TRAPPC1, TRIB3, TRIM13, TRMT1, TRMT5, TSPO, TUBGCP2, TWF2, TYROBP, UBA52, UBALD2, UBC, UBE2J1, UBE2M, UBL5, UBXN11, UBXN6, UCP2, ULK1, UNC119B, UPK3A, UPP1, UQCC3, UQCR11, UQCRQ,
USF1, USPL1, UTF1, VAMP1, VAMP2, VAPA, VASP, VCAN, VIM, WDR62, WDR83, XRCC6, YIF1B, YOD1, YPEL5, YTHDF3, ZBTB43, ZBTB7B, ZBTB8B, ZFAND2A, ZFAND3, ZFP91, ZNF385A, ZNF394, ZNF428,
ZNG1A, ZNG1B, ZNG1C, ZNG1E, ZNG1F, ZXDA, ZXDB, ZYX
